Organism: Danio rerio
Source: Alliance of Genome Resources disease annotations
Evidence codes: IEA electronic annotation

Associated genes (5):
- agxt2 (alanine--glyoxylate aminotransferase 2): implicated via orthology, IEA based on AGXT2 (Hsa)
- ankk1 (ankyrin repeat and kinase domain containing 1): implicated via orthology, IEA based on ANKK1 (Hsa)
- nefla (neurofilament light chain a): marker via orthology, IEA based on NEFL (Hsa)
- neflb (neurofilament light chain b): marker via orthology, IEA based on NEFL (Hsa)
- slc6a3 (solute carrier family 6 member 3): implicated via orthology, IEA based on SLC6A3 (Hsa)

Disease: mild cognitive impairment
A cognitive disorder that is characterized by objective impairment in cognition with minimal impairment of their capacity to undertake the instrumental activities of daily living.
Identifier: DOID:0080832
Synonyms: mild cognitive impairments; mild neurocognitive disorder; mild neurocognitive disorders
Parent terms: is a Cognitive Dysfunction
